# HS571T OVARY

Organism: Homo sapiens
Source: Enrichr library Cancer Cell Line Encyclopedia
Set type: genes highly expressed in a cancer cell line relative to other lines
Resource: https://portals.broadinstitute.org/ccle/home

Genes (222):
SPATA18, FGF1, DCN, MMP19, PLA2G4C, PLBD2, ANGPTL1, TNFSF4, CACNA2D1, ELN, CMKLR2, PGBD3, CD248, FABP3, TM6SF2, SECTM1, RXFP1, EGFLAM, HSPB7, CLEC3B, LINC01465, LOC100506343, ABI3BP, MYCT1, ADGRF5,
LIMS2, PLPPR4, RHOJ, PALMD, GREM1, IRAG1, PRRT1, GNA14, PAMR1, CORIN, ARMC9, F2RL2, NRXN3, CARMN, PODN, SLIT3, EMCN, LOC152742, FMOD, GDF5, LOC728392, CACNB4, SLC12A4, CLIP3, CD36,
BMERB1, CYGB, ECRG4, CRHBP, SLC30A4, BST1, SOD3, LOC100507165, FBLN5, KRTAP1-5, LOC100506725, LACC1, TCEAL7, SHISA4, NKAPL, OSR1, PTGIS, SMCO3, FBXL9P, FZD4, IDUA, ECM2, ANKRD37, DMPK, NAALADL1,
ADAMTS2, FOXC2, ABCA9, CCDC190, KCNE4, PDE1A, LRRN4CL, KCTD16, F10, SEMA3D, ABCA8, EDNRA, FREM3, PDE1C, PDGFRB, SYNPO2, LOC100505498, INMT, ADH1B, DACT3, SEL1L2, ITGA8, VEGFB, TWIST2, MEDAG,
PTGIR, ADAM12, HSPB6, COL15A1, COL6A6, ARSB, ADAM33, ENG, LUZP2, LOC100507632, TP53I11, CHRM2, PRKG1, TRPC4, SBSPON, FXYD1, SYNPO2L, PPME1, COL5A3, PADI2, SGCA, TMEM119, EMILIN2, JAM2, NGF,
ANK3, MFAP3L, CCDC81, DMD, COX7A1, PHYHIP, TMEM204, SERF2, TEK, LRRC2, FABP4, LOC100507254, SUSD2, MYOZ2, ZNF423, KCNJ6, RNF180, ITGBL1, EBF2, CYB5R3, MGARP, SCN9A, ERCC6, PARD3B, GZMK,
FRMPD4, CCL13, NATD1, ANGPTL2, PPP1R14A, PALM, MYH11, ATOH8, SLCO1C1, ADGRL4, CTIF, LMOD1, CSH2, FLT3LG, TMEM130, KCNK2, ITIH3, CLDN11, ACVRL1, CXCL12, PLAC9, MEF2A, TNS1, PIK3IP1, MEOX2,
PCDH10, TCF21, DEPP1, CCN3, LOC729420, CST2, MAP1A, RIMS1, RGS7BP, GSG1, XK, LOC255130, B3GALT2, GSTM5, ASPA, PDE3A, ITGA7, AQP1, CALHM5, SGIP1, LRRC32, CTF1, FOXS1, GGT5, LOC400456,
ABHD4, ARSK, PRELP, S100A3, FAM162B, LTBP2, COXFA4L2, CTSK, INKA2, OLFML1, BGN, HSPB2, FAM43A, SCUBE3, LRRC17, MRGPRF, MXRA8, FBLN2, COL14A1, NTF3, SLC24A3, SLC2A4
